Organism: Sus scrofa
Source: Gene Ontology annotations
Aspect: cellular component
Evidence codes: IBA biological aspect of ancestor

Genes annotated directly (1):
- LOC110260322 (uncharacterized LOC110260322): is active in, IBA

GO term: keratohyalin granule
A cytoplasmic, non-membrane bound granule of, at least, keratinocyte. Associated to keratin intermediate filaments and partially crosslinked to the cell envelope.
Identifier: GO:0036457
Parent terms: is a cellular anatomical structure; part of cytoplasm
